microRNA set: carbohydrate homeostasis
Species: Homo sapiens
Database: miEAA, miRPathDB GO Biological process mature

microRNAs (12):
hsa-miR-126-3p, hsa-miR-138-5p, hsa-miR-200c-3p, hsa-miR-203a-3p, hsa-miR-22-3p, hsa-miR-223-3p, hsa-miR-23a-3p, hsa-miR-33a-5p, hsa-miR-365a-3p, hsa-miR-425-3p, hsa-miR-576-5p, hsa-miR-625-3p
